MFE-296
Homo sapiens, Harmonizome dataset COSMIC Cell Line Gene CNV Profiles

Set type: cell line
Association: gene-cell line associations by copy number variation of gene across cell lines
Measurement: copy number variation by microarray

Low copy number (2):
- ALG1L2 (ALG1 chitobiosyldiphosphodolichol beta-mannosyltransferase like 2)
- BTNL3 (butyrophilin like 3)
